Organism: Danio rerio
Source: FishEnrichr library GO Biological Process 2018
Set type: genes annotated to a Gene Ontology biological process

Genes (20):
mst1rb fgfr3 kdr kitb kita met mst1ra erbb3a ek1 hhip erbb4a egfra fgfr2 ntrk1 erbb4b tie1 fgfr4 csf1ra csf1rb ephb3a

Gene list: erbb3b
